B-lymphoblastic leukemia/lymphoma with BCR-ABL1
Rattus norvegicus, Rat Genome Database disease ontology annotations

A B-lymphoblastic leukemia/lymphoma that derives from B-lymphoblasts and carries a translocation between the BCR gene on chromosome 22 and the ABL1 gene on chromosome 9. It results in the production of the p190 kd or p210 kd fusion protein.

Identifier: DOID:0080643
Synonyms: B-ALL with BCR-ABL1; B LYMPHOBLASTIC LEUKEMIA/LYMPHOMA WITH T(9;22)(Q34.1;Q11.2); B-lymphoblastic leukemia/lymphoma with t(9;22)(q34.1;q11.2); BCR-ABL1
Parent terms: is a B-lymphoblastic leukemia/lymphoma
Evidence codes: ISO sequence orthology

Genes annotated directly (1):
- Msh6 (mutS homolog 6): ISO from ClinVar PMID:22658618
